Organism: Homo sapiens
Source: Gene Ontology annotations
Aspect: biological process
Evidence codes: IBA biological aspect of ancestor; IDA direct assay; IMP mutant phenotype; NAS non-traceable author statement; TAS traceable author statement

Genes annotated directly (11):
- RAD50 (RAD50 double strand break repair protein): involved in, IDA PMID:16622404; IDA PMID:21757780; NAS PMID:26512707
- BLM (BLM RecQ like helicase): involved in, IDA PMID:21325134
- EXD2 (exonuclease 3'-5' domain containing 2): involved in, IDA PMID:26807646
- ATM (ATM serine/threonine kinase): involved in, IDA PMID:10802669; IDA PMID:26240375
- NBN (nibrin): involved in, IDA PMID:16622404; NAS PMID:26512707
- SMARCAD1 (SNF2 related chromatin remodeling ATPase with DExD box 1): involved in, IMP PMID:22960744; IBA
- MRE11 (MRE11 double strand break repair nuclease): involved in, IMP PMID:23080121; NAS PMID:26512707; TAS
- UBE2N (ubiquitin conjugating enzyme E2 N): acts upstream of, IMP PMID:17349954
- UBE2V2 (ubiquitin conjugating enzyme E2 V2): involved in, IMP PMID:17349954
- DNA2 (DNA replication helicase/nuclease 2): involved in, IDA PMID:21325134
- SETMAR (SET and mariner transposase domain methyltransferase): involved in, IDA PMID:21491884; IBA

Complexes and other annotated entities (1):
- MRN double-strand break repair complex: involved in, NAS PMID:26512707

Further genes annotated to more specific terms (8):
HELQ, SLX4, RNF138, SLX1A, RBBP8, SPO11, RAD52, C14orf39

GO term: DNA double-strand break processing
The 5' to 3' exonucleolytic resection of the DNA at the site of the break to form a 3' single-strand DNA overhang.
Identifier: GO:0000729
Parent terms: is a DNA metabolic process; part of double-strand break repair
Child terms with annotated genes: meiotic DNA double-strand break processing (2); DNA double-strand break processing involved in repair via single-strand annealing (6)
